Structure: embryo (part 2 of 14)
Species: Mus musculus
Database: Alliance of Genome Resources curated wild-type expression
Identifier: EMAPA:16039
Parent terms: part of mouse; part of conceptus
Child terms with annotated genes: inner cell mass (905); epiblast (183); body cavity or lining (927); embryo endoderm (455); embryo ectoderm (9608); embryo mesoderm (699); primitive streak (356); organ system (15380); branchial arch (1549); tail bud (85); epithelium (5537); mesendoderm (34); connective tissue (2614); organ (14810); embryo mesenchyme (4473); body region (13315)
Aspect: anatomical structure
Further genes annotated only to more specific terms: 9537

Genes expressed here, continued:
- Mesp1: (TS11, RNA in situ) PMID:25296024; (TS11, RNA in situ) PMID:21632880; 5 more
- Rtf2: (TS23, RNA in situ) PMID:21267068
- Qki: (TS17, northern) PMID:8589716; (TS17, RT-PCR) PMID:41666193
- Map3k2 (mitogen-activated protein kinase kinase kinase 2): (TS14, RT-PCR) PMID:10700190
- Pla2g4a: (TS18, northern) PMID:11313018; (TS25, northern) PMID:11313018; 1 more
- Myo1a: (TS23, northern) PMID:9933937; (TS25, northern) PMID:9933937
- H2-T7: (TS15, RT-PCR) PMID:18416856; (TS19, RT-PCR) PMID:18416856; 2 more
- Mrpl51: (TS11, RT-PCR) PMID:32987154; (TS13, RT-PCR) PMID:32987154; 1 more
- Rsrc2: (TS15, RT-PCR) PMID:20178780; (TS11, RNA in situ) PMID:18973680; 1 more
- Picalm: (TS20, western) PMID:25552701
- Ifngr2: (TS15, RT-PCR) PMID:12466854; (TS20, RT-PCR) PMID:12466854; 2 more
- Foxc1: (TS19, RNase protection) PMID:7689224; (TS19, RNase protection) PMID:9767123; 12 more
- Pin1: (TS15, immunohistochemistry) PMID:12810604; (TS11, immunohistochemistry) PMID:12810604; 1 more
- Atxn10: (TS24, western) PMID:21565611
- Dusp5: (TS24, RNA in situ) PMID:15226823
- Gfi1: (TS20, RT-PCR) PMID:20035012
- Odc1: (TS15, western) PMID:18583422; (TS13, western) PMID:18583422; 5 more
- Sdc2 (syndecan 2): (TS11, RNA in situ) PMID:18973680; (TS22, northern) PMID:8187643; 1 more
- Fgg: (TS13, RNA in situ) PMID:22008794; (TS12, RNA in situ) PMID:22008794; 1 more
- Rgl2: (TS09, RT-PCR) PMID:15112104; (TS16, RT-PCR) PMID:15112104; 1 more
- Vps25: (TS11, RT-PCR) PMID:9811942; (TS17, RNA in situ) PMID:37573008; 4 more
- Rgmb: (TS25, northern) PMID:15671031; (TS23, northern) PMID:15671031; 4 more
- Igfbp7 (insulin-like growth factor binding protein 7): (TS19, RNA in situ) PMID:26238476; (TS23, RT-PCR)
- Set (SET nuclear proto-oncogene): (TS23, RNA in situ) PMID:21267068; (TS26, northern) PMID:1630450; 3 more
- Lmo1: (TS22, northern) PMID:1507224; (TS22, northern) PMID:2052354; 14 more
- Pno1: (TS26, RNA in situ) PMID:23029399
- Septin7 (septin 7): (TS23, RNA in situ) PMID:21267068
- Wnt9b: (TS19, RT-PCR) PMID:12573259; (TS18, RT-PCR) PMID:11786923; 18 more
- Bhlhe22: (TS17, RNA in situ) PMID:14643684
- Jag2: (TS21, RT-PCR) PMID:9716576
- Rgs9bp: (TS24, RNA in situ) PMID:15226823
- Lrrc3: (TS15, RT-PCR) PMID:12466854
- Gcg: (TS24, RT-PCR) PMID:10078553; (TS17, RT-PCR) PMID:9291463; 8 more
- Thsd1: (TS20, knock-in reporter) PMID:24194600; (TS20, RT-PCR) PMID:16455951
- Irx1: (TS19, knock-in reporter) PMID:28746823; (TS17, knock-in reporter) PMID:28746823; 4 more
- Arfrp1: (TS17, northern) PMID:11839814; (TS26, northern) PMID:11839814; 13 more
- Snai2: (TS13, RNA in situ) PMID:9671584
- Gad1: (TS17, RNA in situ) PMID:10931484; (TS25, RT-PCR) PMID:25322942; 6 more
- Flcn: (TS15, RNA in situ) PMID:19850877; (TS15, RT-PCR) PMID:19850877; 7 more
- Cst7: (TS10, immunohistochemistry) PMID:20093401
- Ramp2: (TS19, RNA in situ) PMID:26238476
- Ptgir: (TS23, RT-PCR)
- Adam15: (TS23, RNA in situ) PMID:21267068
- Surf1: (TS11, RT-PCR) PMID:12566387
- Fam124b: (TS20, RT-PCR) PMID:23285124; (TS15, RT-PCR) PMID:23285124; 1 more
- Stk25: (TS24, RNA in situ) PMID:15226823
- Hmgb3: (TS24, RT-PCR) PMID:9598312; (TS26, northern) PMID:9598312; 2 more
- Zfp703: (TS15, RNA in situ) PMID:27090637; (TS10, RNA in situ) PMID:27090637
- Mirlet7e: (TS15, RT-PCR) PMID:28710810
- Tdrd1: (TS09, RT-PCR) PMID:14550528; (TS13, RT-PCR) PMID:37395395
- Heyl: (TS20, knock-in reporter) PMID:24194600; (TS20, northern) PMID:10860664; 1 more
- Ache: (TS19, RT-PCR) PMID:25269881; (TS23, RT-PCR)
- Flrt2: (TS13, RNA in situ) PMID:18973680; (TS11, RT-PCR) PMID:18448090; 1 more
- Sgce: (TS15, RT-PCR) PMID:18480470; (TS15, RT-PCR) PMID:16341224; 5 more
- Hoxc10: (TS17, RT-PCR) PMID:33257809; (TS15, RT-PCR) PMID:33257809; 14 more
- Mir185: (TS16, RT-PCR) PMID:17597072; (TS09, RT-PCR) PMID:23390484
- Wnt3a (WNT family member 3A): (TS11, RT-PCR) PMID:38401832; (TS11, RT-PCR) PMID:28188179; 29 more
- Capn3: (TS23, RT-PCR) PMID:10330145; (TS20, RT-PCR) PMID:10330145; 5 more
- Tln1: (TS20, western) PMID:22925892
- Slc1a5: (TS13, RNA in situ) PMID:18973680; (TS11, RNA in situ) PMID:18973680
- Sf3b1: (TS17, RNA in situ) PMID:11252167
- Alas2 (aminolevulinic acid synthase 2, erythroid): (TS23, RT-PCR); (TS15, RT-PCR) PMID:16787915
- Ndst4: (TS25, RT-PCR) PMID:11087757; (TS19, RT-PCR) PMID:22049073; 3 more
- Bop1: (TS23, RNA in situ) PMID:21267068
- Bmp2: (TS15, RT-PCR) PMID:18769073; (TS15, RT-PCR) PMID:7657163; 13 more
- F3: (TS14, RT-PCR) PMID:10700190; (TS15, RT-PCR) PMID:11154109; 10 more
- Mlph: (TS10, northern) PMID:11504925; (TS25, RT-PCR) PMID:12221080; 5 more
- Aco2: (TS11, RT-PCR) PMID:9811942; (TS22, RNA in situ) PMID:17626619
- Dapk1: (TS26, northern) PMID:11485996; (TS26, western) PMID:11485996; 7 more
- Amer1: (TS19, RT-PCR) PMID:29329488; (TS13, RNA in situ) PMID:20503382; 6 more
- Mpdz: (TS20, RT-PCR) PMID:29155075
- Pim1: (TS24, northern) PMID:9294606; (TS24, northern) PMID:15199164; 1 more
- Pgp: (TS13, western) PMID:27731369; (TS13, immunohistochemistry) PMID:27731369; 1 more
- Rigi: (TS15, RT-PCR) PMID:39094818; (TS13, RNA in situ) PMID:22008794; 1 more
- Zfp2: (TS16, northern) PMID:3409867; (TS20, northern) PMID:3409867
- Sbds: (TS23, northern) PMID:16914746; (TS18, northern) PMID:16914746; 7 more
- Tmem100: (TS13, RNA in situ) PMID:22008794; (TS14, RNA in situ) PMID:22008794
- Ecm2: (TS21, RT-PCR) PMID:30802441
- Eif3m: (TS23, RNA in situ) PMID:21267068; (TS20, northern) PMID:10568747; 4 more
- Abra: (TS17, RNA in situ) PMID:11983702
- Cfp: (TS11, RT-PCR) PMID:20637190
- Rnf112: (TS20, knock-in reporter) PMID:24194600
- Ace: (TS23, RT-PCR)
- Hhip: (TS19, RNA in situ) PMID:26238476; (TS15, RT-PCR) PMID:38261656; 4 more
- Pkn2: (TS13, knock-in reporter) PMID:28875501; (TS15, knock-in reporter) PMID:28875501; 1 more
- Hsf2bp: (TS20, RT-PCR) PMID:12466854; (TS15, RNA in situ) PMID:12466855; 1 more
- Impg2: (TS24, RNA in situ) PMID:15226823
- Pisrt1: (TS16, RNA in situ) PMID:16137905
- Sorl1: (TS18, northern) PMID:9510025; (TS18, northern) PMID:9726247; 7 more
- Rb1cc1: (TS08, northern) PMID:15968549; (TS09, northern) PMID:15375585; 31 more
- D11Pas78: (TS17, RT-PCR) PMID:12383505; (TS22, RT-PCR) PMID:12383505
- Hsd3b1 (hydroxy-delta-5-steroid dehydrogenase, 3 beta- and steroid delta-isomerase 1): (TS15, RT-PCR) PMID:9075693; (TS17, RT-PCR) PMID:9075693
- Smarce1: (TS20, western) PMID:16287714
- Nat9 (N-acetyltransferase 9 (GCN5-related, putative)): (TS23, RNA in situ) PMID:21267068
- Fau: (TS21, western) PMID:26031240
- Grik2: (TS23, RT-PCR)
- Myl6: (TS23, RT-PCR)
- Actl6a: (TS17, western) PMID:12368262; (TS19, western) PMID:12368262; 2 more
- Map3k12: (TS18, northern) PMID:9010475; (TS23, northern) PMID:9010475; 3 more
- Dennd2c: (TS22, RT-PCR) PMID:17540781
- Fkbp8: (TS17, RT-PCR) PMID:18003640; (TS13, RNA in situ) PMID:18003640; 5 more
- Urb1: (TS26, RT-PCR) PMID:12466854; (TS15, RNA in situ) PMID:12466855; 3 more
- Srf: (TS13, northern) PMID:9799237; (TS13, RT-PCR) PMID:9799237; 9 more
- H4c12: (TS09, RT-PCR) PMID:21605641; (TS08, RT-PCR) PMID:21605641; 3 more
- Mir183: (TS15, RNA in situ) PMID:16369549; (TS17, RNA in situ) PMID:16369549
- Psmd7: (TS17, northern) PMID:2824282
- Notch1: (TS15, RT-PCR) PMID:17685488; (TS15, RT-PCR) PMID:16061358; 30 more
- Ktn1: (TS20, northern) PMID:8912005
- Surf4: (TS11, RT-PCR) PMID:12566387
- Rfng: (TS20, RNA in situ) PMID:9817915; (TS25, RNA in situ) PMID:9817915; 3 more
- Dok4: (TS13, RNA in situ) PMID:17462595
- Tank: (TS23, RT-PCR)
- Mrps18c: (TS15, knock-in reporter) PMID:32376682; (TS13, RT-PCR) PMID:32376682; 9 more
- Ttn: (TS15, RT-PCR) PMID:32900999; (TS15, RNA in situ) PMID:10607827
- Ptpra: (TS15, immunohistochemistry) PMID:8887319; (TS11, RNA in situ) PMID:8887319; 3 more
- Gdf15: (TS25, RT-PCR) PMID:15342483
- Runx3: (TS19, RNA in situ) PMID:26238476; (TS20, knock-in reporter) PMID:24194600; 2 more
- Insig1: (TS12, RT-PCR) PMID:21305474
- Tbrg1: (TS22, northern) PMID:7654366
- Hand2os1: (TS16, RT-PCR) PMID:27783597; (TS17, RT-PCR) PMID:27783597
- Becn2: (TS25, RT-PCR) PMID:23954414
- Ccdc40: (TS15, RNA in situ) PMID:21131974
- Asic2: (TS18, northern) PMID:9037075; (TS25, northern) PMID:9037075; 2 more
- Calu: (TS21, northern) PMID:14980715; (TS17, northern) PMID:14980715; 13 more
- Coq4: (TS11, RNA in situ) PMID:18973680; (TS13, RNA in situ) PMID:18973680
- Evx1: (TS12, RNA in situ) PMID:12361961; (TS20, northern) PMID:1349539; 7 more
- Rpl17: (TS24, RNA in situ) PMID:15226823
- Cldn14 (claudin 14): (TS20, RT-PCR) PMID:12466854; (TS15, RT-PCR) PMID:12466854
- Mrpl34: (TS11, RT-PCR) PMID:32987154; (TS13, RT-PCR) PMID:32987154
- Cyp2s1: (TS10, RT-PCR) PMID:12745259; (TS10, RT-PCR) PMID:15752708; 6 more
- Cep43: (TS17, knock-in reporter) PMID:29982567
- Nop58: (TS22, RT-PCR) PMID:17540781
- Smc1a (structural maintenance of chromosomes 1A): (TS17, RT-PCR) PMID:18425126; (TS15, RT-PCR) PMID:18425126
- Exosc4: (TS11, RT-PCR) PMID:37940010; (TS07, RT-PCR) PMID:37940010; 1 more
- Clec4n: (TS22, northern) PMID:10363996; (TS20, northern) PMID:10363996; 2 more
- Nubp2: (TS11, RT-PCR) PMID:9811942; (TS25, northern) PMID:10486206; 3 more
- Pttg1: (TS19, RNA in situ) PMID:10727870; (TS11, RNA in situ) PMID:18973680; 3 more
- Igf2bp3: (TS19, immunohistochemistry) PMID:27385015; (TS23, RNA in situ) PMID:21267068; 6 more
- Sox12 (SRY (sex determining region Y)-box 12): (TS20, northern) PMID:20596238; (TS20, northern) PMID:18403418
- Uba2: (TS17, RNA in situ) PMID:21931855; (TS12, RNA in situ) PMID:21931855; 2 more
- Rela (Rela proto-oncogene, NFKB subunit): (TS21, immunohistochemistry) PMID:15923614
- Mid1: (TS18, northern) PMID:9722948; (TS10, northern) PMID:9722948; 4 more
- Gsn: (TS16, northern) PMID:7720072; (TS26, northern) PMID:7720072; 8 more
- Pwp1 (PWP1 homolog, endonuclein): (TS24, RNA in situ) PMID:15226823
- Dclk2: (TS18, northern) PMID:18075264; (TS22, western) PMID:18075264; 3 more
- Inpp4a: (TS22, RT-PCR) PMID:17540781
- Rab34: (TS20, knock-in reporter) PMID:24194600
- Ptges3: (TS26, northern) PMID:17438133
- Tro: (TS17, RNA in situ) PMID:12533789
- Esrrb: (TS21, RT-PCR) PMID:15003627
- Gpat4: (TS10, northern) PMID:16449762; (TS18, northern) PMID:16449762; 2 more
- Hmgn2: (TS24, RNA in situ) PMID:15226823
- Clns1a: (TS23, northern) PMID:9073507; (TS18, northern) PMID:9073507; 2 more
- Platr4: (TS13, RNA in situ) PMID:36347239
- Polq: (TS18, RT-PCR) PMID:15542845; (TS23, RT-PCR) PMID:15542845; 2 more
- Commd7: (TS26, northern) PMID:12801642; (TS21, northern) PMID:12801642; 7 more
- Lig1 (ligase I, DNA, ATP-dependent): (TS21, western) PMID:11896201
- Slc38a3: (TS23, RNA in situ) PMID:21267068
- Chchd10: (TS21, RT-PCR) PMID:33490088
- Gatad2a: (TS15, RT-PCR) PMID:18425126
- Sco1: (TS22, northern) PMID:20864674
- Acvr1c: (TS25, RT-PCR) PMID:15342483
- Mdp1: (TS20, knock-in reporter) PMID:24194600
- Lep (leptin): (TS23, RT-PCR)
- Mup1: (TS17, RNA in situ) PMID:20510229
- Dcp1b: (TS17, RT-PCR) PMID:33813271
- Tmprss2: (TS10, RT-PCR) PMID:16428450; (TS18, RT-PCR) PMID:16428450; 4 more
- Txnrd1: (TS11, RT-PCR) PMID:15831471
- Bmp8b: (TS25, RT-PCR) PMID:15342483
- Ifnar1: (TS15, RT-PCR) PMID:12466854; (TS16, northern) PMID:12584606; 5 more
- Cib1: (TS25, northern) PMID:10051332; (TS15, northern) PMID:17975111; 5 more
- Nsun5: (TS20, knock-in reporter) PMID:24194600; (TS13, RNA in situ) PMID:23816522; 2 more
- Supt4a: (TS25, northern) PMID:8786137; (TS23, northern) PMID:8786137; 3 more
- Zbtb22: (TS16, RT-PCR) PMID:15112104; (TS09, RT-PCR) PMID:15112104
- Dcaf8: (TS17, RT-PCR) PMID:11401431; (TS15, RT-PCR) PMID:11401431; 1 more
- Mir92-1: (TS19, RT-PCR) PMID:21660949; (TS13, RT-PCR) PMID:21660949; 1 more
- Pdlim4: (TS13, RNA in situ) PMID:18973680; (TS11, RNA in situ) PMID:18973680
- Pald1: (TS22, knock-in reporter) PMID:22354871; (TS15, knock-in reporter) PMID:22354871; 1 more
- Slc22a20: (TS10, RT-PCR) PMID:15369770
- Cemip2: (TS21, northern) PMID:10767548; (TS13, RNA in situ) PMID:21896629; 2 more
- Twsg1: (TS14, RNA in situ) PMID:15843411; (TS20, northern) PMID:11420619; 5 more
- Dnaaf2: (TS15, RT-PCR) PMID:31107948; (TS20, knock-in reporter) PMID:24194600; 7 more
- Mir194-2: (TS16, RT-PCR) PMID:17597072; (TS17, RNA in situ) PMID:16369549; 1 more
- Kdm5d: (TS11, RNA in situ) PMID:18973680; (TS13, RNA in situ) PMID:18973680
- Rps6kl1: (TS20, knock-in reporter) PMID:24194600
- Adk: (TS23, RT-PCR)
- Ripk1: (TS17, western) PMID:29950720
- Taf9: (TS15, RT-PCR) PMID:27026076
- Chst14: (TS24, RNA in situ) PMID:15226823
- Gins4 (GINS complex subunit 4): (TS11, knock-in reporter) PMID:24244394
- Klk1b3: (TS15, RT-PCR) PMID:10456837
- Pi4k2b: (TS13, RNA in situ) PMID:18973680; (TS11, RNA in situ) PMID:18973680
- Son: (TS13, RT-PCR) PMID:12466854; (TS20, RT-PCR) PMID:12466854; 1 more
- Pum3: (TS21, RT-PCR) PMID:17671812
- Prok2: (TS18, RT-PCR) PMID:12746324; (TS23, RT-PCR) PMID:12746324; 1 more
- Thsd7a: (TS20, knock-in reporter) PMID:24194600; (TS11, RT-PCR) PMID:20637190
- Mmp13 (matrix metallopeptidase 13): (TS25, western) PMID:16636074; (TS24, immunohistochemistry) PMID:7669731; 4 more
- Gpr83: (TS23, RT-PCR)
- Mrps9: (TS11, RT-PCR) PMID:32987154; (TS13, RT-PCR) PMID:32987154
- Ybx3: (TS23, western) PMID:16954378; (TS21, western) PMID:16954378; 5 more
- Ube3c: (TS20, knock-in reporter) PMID:24194600
- Mid2: (TS17, RNA in situ) PMID:26788540; (TS22, RNA in situ) PMID:10400986
- Rock2 (Rho-associated coiled-coil containing protein kinase 2): (TS19, knock-in reporter) PMID:17606625; (TS25, RT-PCR) PMID:17606625; 6 more
- Lmbrd1: (TS12, immunohistochemistry) PMID:27061115; (TS12, RNA in situ) PMID:27061115; 2 more
- S100a11: (TS13, RNA in situ) PMID:18973680; (TS11, RNA in situ) PMID:18973680
- Msrb2: (TS15, RT-PCR) PMID:23437000
- Slc17a7: (TS23, RNA in situ) PMID:21267068
- Asb4: (TS11, northern) PMID:17636018; (TS15, northern) PMID:17636018; 6 more
- Aoc3 (amine oxidase, copper containing 3): (TS24, western) PMID:18729210
- Gpa33 (glycoprotein A33 transmembrane): (TS06, immunohistochemistry) PMID:10960348
- Pde7b: (TS21, northern) PMID:10872825; (TS13, northern) PMID:10872825; 2 more
- Haghl: (TS17, RNA in situ) PMID:26238476; (TS19, RNA in situ) PMID:26238476
- Slc9a1: (TS25, RT-PCR) PMID:21574244; (TS10, RT-PCR) PMID:21574244; 2 more
- Abl2: (TS23, RNA in situ) PMID:21267068; (TS15, western) PMID:9883720
- Ryr1: (TS20, northern) PMID:9986730
- Adamtsl5: (TS11, RT-PCR) PMID:20637190
- Mrpl47: (TS11, RT-PCR) PMID:32987154; (TS13, RT-PCR) PMID:32987154
- Gramd1b: (TS24, RNA in situ) PMID:15226823
- Klf4: (TS22, RNase protection) PMID:9428642; (TS20, northern) PMID:12845703; 23 more
- Gdap9: (TS10, RT-PCR) PMID:10217254; (TS20, RT-PCR) PMID:10217254
- Ovol2: (TS15, RNA in situ) PMID:16423343; (TS12, knock-in reporter) PMID:16423343; 5 more
- Ddx3x: (TS19, northern) PMID:8649829; (TS15, RT-PCR) PMID:9021147; 7 more
- Coro1c: (TS23, northern) PMID:9778037; (TS10, northern) PMID:9778037; 2 more
- Mrc2: (TS25, northern) PMID:8702911; (TS23, northern) PMID:8702911; 2 more
- Wdr83: (TS23, RNA in situ) PMID:21267068; (TS20, immunohistochemistry) PMID:37509073
- Dnajc14: (TS20, knock-in reporter) PMID:24194600
- Cenpo: (TS20, knock-in reporter) PMID:24194600
- Adamts7: (TS25, northern) PMID:15192113; (TS25, northern) PMID:10464288; 7 more
- Ascc1: (TS25, RNA in situ) PMID:26924529
- Adgre1: (TS15, immunohistochemistry) PMID:15580571; (TS21, immunohistochemistry) PMID:15580571; 5 more
- Skp1: (TS13, RT-PCR) PMID:9021147; (TS15, RT-PCR) PMID:9021147
- Mdm4: (TS26, northern) PMID:11404026; (TS20, northern) PMID:11404026; 5 more
- Plk1: (TS16, RNA in situ) PMID:18827223; (TS24, immunohistochemistry) PMID:33106477; 4 more
- D11Pas76: (TS17, RT-PCR) PMID:12383505; (TS22, RT-PCR) PMID:12383505
- Thsd7b (thrombospondin, type I, domain containing 7B): (TS11, RT-PCR) PMID:20637190
- C81412: (TS17, RT-PCR) PMID:15526289; (TS19, RT-PCR) PMID:15526289; 1 more
- Otub1 (OTU domain, ubiquitin aldehyde binding 1): (TS13, RNA in situ) PMID:18973680; (TS11, RNA in situ) PMID:18973680
- Rrp9: (TS11, RT-PCR) PMID:9811942
- Mmab: (TS17, RNA in situ) PMID:23022071
- Ebag9: (TS22, western) PMID:11374862; (TS20, western) PMID:11374862; 2 more
- Nkx3-2: (TS22, RT-PCR) PMID:10572046; (TS19, RT-PCR) PMID:10449756; 3 more
- Gpr75: (TS25, RT-PCR) PMID:17001303; (TS10, RT-PCR) PMID:17001303; 1 more
- Stim1: (TS23, northern) PMID:18488020; (TS22, northern) PMID:18488020; 12 more
- Cgn: (TS20, knock-in reporter) PMID:24194600; (TS20, knock-in reporter) PMID:27626380
- Chmp4b: (TS13, RNA in situ) PMID:37573008; (TS19, RNA in situ) PMID:37573008; 2 more
- Lpar3: (TS15, RT-PCR) PMID:16782887; (TS13, RT-PCR) PMID:16782887; 2 more
- Prdx4: (TS11, RT-PCR) PMID:17697936; (TS23, RNA in situ) PMID:21267068
- Tacc3: (TS25, northern) PMID:11847113; (TS25, northern) PMID:10366448; 12 more
- Chil4: (TS25, RT-PCR) PMID:25294623; (TS23, RT-PCR) PMID:25294623; 2 more
- Fut2b: (TS21, RT-PCR) PMID:26858598
- R3hcc1l (R3H domain and coiled-coil containing 1 like): (TS20, knock-in reporter) PMID:24194600
- Rec8: (TS11, RNA in situ) PMID:22008794; (TS20, knock-in reporter) PMID:24194600; 2 more
- Ift46 (intraflagellar transport 46): (TS09, RT-PCR) PMID:25722189; (TS13, RT-PCR) PMID:25722189; 7 more
- Sall4: (TS17, knock-in reporter) PMID:19476507; (TS11, knock-in reporter) PMID:30401915; 12 more
- Mrpl4: (TS11, RT-PCR) PMID:32987154; (TS13, RT-PCR) PMID:32987154
- Vax1 (ventral anterior homeobox 1): (TS20, knock-in reporter) PMID:24194600
- Gen1: (TS20, RT-PCR) PMID:29483821
- Kmt5c: (TS18, northern) PMID:18676810; (TS23, northern) PMID:18676810; 2 more
- Hoxd4: (TS17, RNA in situ) PMID:2574828; (TS19, northern) PMID:9360992; 20 more
- Nr5a2: (TS09, RT-PCR) PMID:16500646; (TS19, RT-PCR) PMID:16500646; 15 more
- Tcf21: (TS25, northern) PMID:9545526; (TS14, northern) PMID:9733105; 7 more
- E2f5: (TS24, western) PMID:10853823; (TS22, western) PMID:10853823; 6 more
- Tafa1: (TS20, knock-in reporter) PMID:24194600
- Galt: (TS11, RNA in situ) PMID:18973680
- Gmnn: (TS13, RT-PCR) PMID:22335560; (TS18, RT-PCR) PMID:22335560; 9 more
- Stx18: (TS20, knock-in reporter) PMID:24194600
- Grid2: (TS23, RT-PCR)
- BB283400: (TS23, RT-PCR) PMID:28819115; (TS25, RT-PCR) PMID:28819115; 2 more
- Kpna1: (TS23, RT-PCR) PMID:12034493; (TS23, RT-PCR); 3 more
- Snx5: (TS11, RNA in situ) PMID:18973680; (TS13, RNA in situ) PMID:18973680
- Cherp: (TS11, RT-PCR) PMID:9811942
- Id4: (TS23, RT-PCR) PMID:8139914; (TS10, northern) PMID:9838043; 7 more
- Jade1: (TS21, northern) PMID:14612400; (TS21, RT-PCR) PMID:14612400; 1 more
- Gata3 (GATA binding protein 3): (TS11, RNA in situ) PMID:20081188; (TS16, RNA in situ) PMID:18955134; 6 more
- Pmch (pro-melanin-concentrating hormone): (TS17, RNA in situ) PMID:26238476; (TS19, RNA in situ) PMID:26238476
- Myod1: (TS11, western) PMID:20458750; (TS21, western) PMID:20458750; 50 more
- Hoxd9: (TS17, RT-PCR) PMID:33257809; (TS14, RT-PCR) PMID:28188179; 10 more
- Rspo1: (TS23, RT-PCR) PMID:17035101; (TS18, RT-PCR) PMID:17035101; 2 more
- Gpc4: (TS17, RNA in situ) PMID:15830372; (TS11, RNA in situ) PMID:22761013; 3 more
- Gipc3: (TS12, RNA in situ) PMID:26013465; (TS14, RNA in situ) PMID:26013465
- Hltf: (TS17, northern) PMID:22452792
- S1pr2: (TS20, RT-PCR) PMID:16434032; (TS20, RT-PCR) PMID:21668976; 6 more
- Hormad1: (TS13, RT-PCR) PMID:37395395
- Efna3: (TS11, RNA in situ) PMID:16466970; (TS07, RT-PCR) PMID:17039519
- Lipg: (TS19, RT-PCR) PMID:15576837; (TS18, northern) PMID:10318835; 7 more
- Ezr: (TS26, western) PMID:15797715; (TS22, western) PMID:15797715; 8 more
- Zfp81: (TS09, RT-PCR) PMID:15112104; (TS16, RT-PCR) PMID:15112104
- Kdelr1: (TS24, RNA in situ) PMID:15226823
- Mrpl35: (TS11, RT-PCR) PMID:32987154; (TS13, RT-PCR) PMID:32987154
- Alox15: (TS20, RT-PCR) PMID:25313597; (TS09, RT-PCR) PMID:25313597
- Hectd1: (TS13, knock-in reporter) PMID:17442300; (TS11, knock-in reporter) PMID:17442300; 1 more
- Wnt11: (TS19, RNA in situ) PMID:18364260; (TS19, RNA in situ) PMID:35831952; 15 more
- Col5a1: (TS22, RT-PCR) PMID:15908193; (TS22, RT-PCR) PMID:9582436; 13 more
- Atg16l2: (TS13, RNA in situ) PMID:22008794
- Kcna10: (TS25, RT-PCR) PMID:23528307; (TS23, RT-PCR) PMID:23528307
- Stx16: (TS20, knock-in reporter) PMID:24194600
- Pfn2: (TS23, western) PMID:11274401; (TS21, western) PMID:11274401; 4 more
- Sod1: (TS23, western) PMID:18716442; (TS19, RT-PCR) PMID:17786570; 32 more
- Ckmt1: (TS12, RT-PCR) PMID:24587121
- Cox7b: (TS13, RNA in situ) PMID:18973680; (TS11, RNA in situ) PMID:18973680
- Mirg: (TS15, RT-PCR) PMID:22033866; (TS15, RT-PCR) PMID:28934383; 20 more
- Trarg1: (TS18, RT-PCR) PMID:17689857; (TS23, RT-PCR) PMID:17689857; 2 more
- Kat6a: (TS20, western) PMID:16702405; (TS15, RNA in situ) PMID:25922517; 1 more
- Prokr2: (TS23, RT-PCR) PMID:12746324; (TS19, RNA in situ) PMID:26238476; 3 more
- Cyp21a1: (TS23, RT-PCR) PMID:12745259; (TS10, RT-PCR) PMID:12745259; 2 more
- Filip1: (TS22, western) PMID:25220605
- Col11a1: (TS20, RT-PCR) PMID:8563024; (TS18, RT-PCR) PMID:8563024; 3 more
- Rtkn2: (TS10, RT-PCR) PMID:11740862; (TS25, RT-PCR) PMID:11740862; 2 more
- Osbpl10: (TS10, RT-PCR) PMID:12215260; (TS20, RT-PCR) PMID:12215260
- Cd164: (TS21, RNA in situ) PMID:10491205; (TS21, northern) PMID:10491205; 4 more
- Selenop: (TS11, RT-PCR) PMID:18956332; (TS11, RT-PCR) PMID:15831471; 11 more
- Grhl1: (TS17, RNA in situ) PMID:16831572; (TS13, RNA in situ) PMID:16831572
- Gdf6: (TS25, RT-PCR) PMID:15342483
- Pqbp1 (polyglutamine binding protein 1): (TS18, immunohistochemistry) PMID:16190883; (TS18, RNA in situ) PMID:16190883; 1 more
- Larp4b: (TS11, RT-PCR) PMID:9811942
- Taf10: (TS13, RNA in situ) PMID:28893950; (TS15, RNA in situ) PMID:28893950; 4 more
- Fn1 (fibronectin 1): (TS12, RNA in situ) PMID:20807571; (TS14, RT-PCR) PMID:10700190; 18 more
- Slc4a10: (TS25, northern) PMID:15567717; (TS23, northern) PMID:15567717
- Slc22a23: (TS11, RNA in situ) PMID:18246200
- Chd8: (TS24, western) PMID:15367660; (TS13, western) PMID:15367660; 5 more
- Sem1: (TS23, RT-PCR); (TS25, RT-PCR) PMID:12112878; 1 more
- Irx2: (TS12, RNA in situ) PMID:10704856; (TS22, northern) PMID:9486539
- Isx (intestine specific homeobox): (TS23, northern) PMID:16971476; (TS24, northern) PMID:16971476; 11 more
- Rad1: (TS18, northern) PMID:9660799; (TS10, northern) PMID:9660799; 3 more
- Tacc2: (TS24, RNA in situ) PMID:15226823; (TS23, northern) PMID:11847113; 3 more
- Ccr2: (TS20, RNase protection) PMID:10479460; (TS23, RT-PCR)
- Bak1 (BCL2-antagonist/killer 1): (TS14, western) PMID:30655546; (TS23, RT-PCR); 2 more
- Elp4 (elongator acetyltransferase complex subunit 4): (TS17, RNA in situ) PMID:11889558; (TS19, RT-PCR) PMID:14732405
- Mrpl18: (TS13, RT-PCR) PMID:32987154; (TS20, knock-in reporter) PMID:24194600; 1 more
- Mki67: (TS23, northern) PMID:9196061; (TS15, immunohistochemistry) PMID:19464366; 26 more
- Peg12: (TS16, RT-PCR) PMID:11779183; (TS21, RT-PCR) PMID:11779183; 1 more
- Hoxd3os: (TS20, northern) PMID:7710686
- Nrp1: (TS15, northern) PMID:11891274; (TS12, RT-PCR) PMID:21305474
- Rgs19: (TS19, RNA in situ) PMID:26238476; (TS17, RNA in situ) PMID:26238476
- Mirlet7c-1: (TS26, northern) PMID:16247770; (TS22, northern) PMID:16247770; 7 more
- Zscan10: (TS23, northern) PMID:17628018; (TS25, RT-PCR) PMID:17628018; 22 more
- Pdcd6ip: (TS15, RNA in situ) PMID:37573008; (TS19, RNA in situ) PMID:37573008; 2 more
- Ttc7b: (TS15, RT-PCR) PMID:18425126
- Pycr1: (TS20, knock-in reporter) PMID:24194600
- Espl1: (TS07, RNA in situ) PMID:11839785
- Ereg: (TS10, northern) PMID:8549764
- Cyb561: (TS18, northern) PMID:9778036; (TS13, RNA in situ) PMID:18973680; 2 more
- Myocd: (TS12, RT-PCR) PMID:21305474
- Slc44a2: (TS23, RNA in situ) PMID:21267068
- Jak2: (TS20, western) PMID:16887119; (TS23, RT-PCR)
- Dpysl4: (TS24, RNA in situ) PMID:15226823
- Lyn: (TS23, RT-PCR)
- Tex12: (TS15, RT-PCR) PMID:21057502
- Mapk1 (mitogen-activated protein kinase 1): (TS10, northern) PMID:14566055; (TS18, northern) PMID:14566055; 17 more
- Mt1: (TS19, northern) PMID:8720110; (TS15, RT-PCR) PMID:17222401; 1 more
- Irx5: (TS15, knock-in reporter) PMID:24726282; (TS12, RNA in situ) PMID:10704856
- F2 (coagulation factor II): (TS22, RT-PCR) PMID:11154109; (TS21, RT-PCR) PMID:11154109; 10 more
- Vps37b: (TS24, RNA in situ) PMID:15226823; (TS15, RNA in situ) PMID:20178780; 1 more
- Wdr11: (TS13, RNA in situ) PMID:18973680; (TS11, RNA in situ) PMID:18973680
- Ccnd2: (TS11, RT-PCR) PMID:9603423; (TS12, RNA in situ) PMID:9603423; 12 more
- Mir365-1: (TS15, RNA in situ) PMID:16369549; (TS17, RNA in situ) PMID:16369549
- Hmgcll1: (TS06, knock-in reporter) PMID:26142281
- Itga4: (TS14, RNA in situ) PMID:11118892; (TS23, RT-PCR); 1 more
- Cpsf6: (TS24, RNA in situ) PMID:15226823
- Aspm: (TS18, northern) PMID:12355089; (TS25, northern) PMID:12355089; 2 more
- Kmt2d: (TS21, RT-PCR) PMID:19047629
- Tdrd7: (TS24, RNA in situ) PMID:15226823
- Dnajc3: (TS20, RT-PCR) PMID:20197277; (TS23, RT-PCR)
- Lama1 (laminin, alpha 1): (TS17, RT-PCR) PMID:14998921; (TS16, RT-PCR) PMID:23472759; 4 more
- Mfn1 (mitofusin 1): (TS17, western) PMID:12527753; (TS13, western) PMID:12527753; 2 more
- Hjv: (TS22, RT-PCR) PMID:16032658; (TS20, knock-in reporter) PMID:24194600; 1 more
- Mir152: (TS17, RNA in situ) PMID:16369549; (TS15, RNA in situ) PMID:16369549
- S100b: (TS15, RT-PCR) PMID:12466854; (TS13, RT-PCR) PMID:12466854; 3 more
- Arhgef7: (TS11, immunohistochemistry) PMID:37172092; (TS13, western) PMID:31402636
- Tgfb3: (TS24, northern) PMID:2206556; (TS24, northern) PMID:2015789; 13 more
- Hoxa3: (TS15, RT-PCR) PMID:33257809; (TS17, RT-PCR) PMID:33257809; 13 more
- Fmr1 (fragile X messenger ribonucleoprotein 1): (TS10, RT-PCR) PMID:19362146; (TS18, RT-PCR) PMID:19362146; 2 more
- Erdr1y: (TS24, RNA in situ) PMID:15226823
- Mme: (TS23, RT-PCR)
- Nup153: (TS15, western) PMID:18539113
- 9530020O07Rik: (TS15, RNA in situ) PMID:19609448
- Mpc1: (TS21, western) PMID:27176894; (TS21, RT-PCR) PMID:27176894
- Krtap12-1: (TS26, RT-PCR) PMID:12466854
- Ralgps2: (TS19, RNA in situ) PMID:26238476
- Chmp2a: (TS17, RNA in situ) PMID:37573008; (TS13, RNA in situ) PMID:37573008; 2 more
- Slit1: (TS13, RNA in situ) PMID:20941780
- H3f3a: (TS21, northern) PMID:10556297; (TS21, knock-in reporter) PMID:10556297; 13 more
- Olig2: (TS15, RNA in situ) PMID:12466855; (TS15, RNA in situ) PMID:15652703
- Adcy5: (TS23, RT-PCR)
- Stab1: (TS23, RNA in situ) PMID:21267068; (TS21, northern) PMID:15907457
- Fbp2: (TS23, RT-PCR)
- Tiam1: (TS13, RT-PCR) PMID:12466854; (TS15, RNA in situ) PMID:12466855
- Bglap3: (TS22, RT-PCR) PMID:8288580; (TS20, RT-PCR) PMID:8288580; 6 more
- Elovl3: (TS23, RT-PCR) PMID:10861284
- Rhod: (TS23, RT-PCR)
- Rgma: (TS22, RT-PCR) PMID:16032658
- H2-D1: (TS19, RT-PCR) PMID:18416856; (TS23, RT-PCR); 3 more
- Prelp: (TS23, northern) PMID:11731272; (TS19, northern) PMID:11731272; 2 more
- Ist1: (TS17, RNA in situ) PMID:37573008; (TS19, RNA in situ) PMID:37573008; 2 more
- Tmem59: (TS24, RNA in situ) PMID:15226823
- Tbx10: (TS21, northern) PMID:9545502; (TS23, northern) PMID:9545502; 5 more
- Got2: (TS13, RNA in situ) PMID:42093611; (TS13, RNA in situ); 5 more
- Ptp4a1: (TS24, RNA in situ) PMID:15226823; (TS17, RNA in situ) PMID:10194868
- Catsper1au (Catsper1 antisense upstream transcript): (TS19, RT-PCR) PMID:29042633
- Grin2a: (TS23, RT-PCR)
- Atp5mc1: (TS15, western) PMID:28173120
- Inpp1 (inositol polyphosphate-1-phosphatase): (TS11, RNA in situ) PMID:18973680; (TS13, RNA in situ) PMID:18973680
- Ocln: (TS21, western) PMID:11782481; (TS23, RT-PCR)
- Cbr3: (TS20, RT-PCR) PMID:12466854; (TS12, RNA in situ) PMID:22008794; 3 more
- Fam107b: (TS11, RNA in situ) PMID:18973680; (TS13, RNA in situ) PMID:18973680
- Foxb1: (TS10, RNA in situ) PMID:8306889; (TS10, RNA in situ) PMID:9118797; 10 more
- Tha1 (threonine aldolase 1): (TS25, RT-PCR) PMID:15757516; (TS18, RT-PCR) PMID:15757516; 2 more
- Rad9b: (TS11, RNA in situ) PMID:20842695
- Nol6: (TS13, RNA in situ) PMID:11895476; (TS11, RNA in situ) PMID:11895476; 1 more
- Phactr1: (TS24, RNA in situ) PMID:15226823; (TS24, RNA in situ) PMID:22766235
- Snrpa1: (TS25, northern) PMID:12036604; (TS23, northern) PMID:12036604; 2 more
- Lrp10: (TS10, northern) PMID:11123907; (TS23, northern) PMID:11123907; 2 more
- Postn: (TS26, immunohistochemistry) PMID:18040074; (TS22, western) PMID:15042709; 7 more
- Ca9: (TS25, RT-PCR) PMID:15385577
- Cln6: (TS24, RNA in situ) PMID:15226823
- Oprm1: (TS12, RT-PCR) PMID:12225873
- Rp2: (TS23, RNA in situ) PMID:9697692
- Mat2b: (TS13, RT-PCR) PMID:29021282
- Mest: (TS15, RT-PCR) PMID:9601990; (TS15, RT-PCR) PMID:11168589; 21 more
- Evi2b (ecotropic viral integration site 2b): (TS13, RT-PCR) PMID:16138909; (TS10, RT-PCR) PMID:16138909
- Cirbp: (TS24, RNA in situ) PMID:15226823
- Scpep1: (TS10, RT-PCR) PMID:30026265
- Ccndbp1: (TS11, northern) PMID:9186056; (TS13, northern) PMID:9186056; 1 more
- Odf2: (TS06, immunohistochemistry) PMID:22851319
- Chaserr: (TS15, RT-PCR) PMID:31704914; (TS17, RT-PCR) PMID:31704914; 1 more
- Sult2b1: (TS13, RT-PCR) PMID:12639899; (TS26, RT-PCR) PMID:12639899; 2 more
- Gpr87: (TS20, knock-in reporter) PMID:24194600
- Sppl2b: (TS13, RNA in situ) PMID:18973680; (TS11, RNA in situ) PMID:18973680
- Hoxb9 (homeobox B9): (TS22, RNase protection) PMID:8105001; (TS13, northern) PMID:2567250; 15 more
- Akap10: (TS25, northern) PMID:9326583; (TS23, northern) PMID:9326583; 2 more
- Brpf3: (TS20, western) PMID:26677226; (TS20, knock-in reporter) PMID:26677226; 2 more
- Lnx2: (TS22, RNA in situ) PMID:11922143; (TS24, western) PMID:15979067; 1 more
- Ets2: (TS15, RT-PCR) PMID:12466854; (TS20, RT-PCR) PMID:12466854; 1 more
- Hmbs: (TS20, knock-in reporter) PMID:24194600
- Atf4: (TS17, RT-PCR) PMID:11025215; (TS11, RNA in situ) PMID:11025215; 8 more
- Myt1l: (TS23, RNA in situ) PMID:9130664
- Pcnt (pericentrin (kendrin)): (TS25, western) PMID:17084386; (TS18, northern) PMID:17084386; 8 more
- Ipp: (TS20, knock-in reporter) PMID:24194600
- Prdm10: (TS13, immunohistochemistry) PMID:20132732; (TS19, RT-PCR) PMID:19050759; 1 more
- H2-T22: (TS22, RT-PCR) PMID:18416856; (TS20, RT-PCR) PMID:18416856; 2 more
- Mapk14: (TS17, western) PMID:23723158; (TS17, western) PMID:25790465; 5 more
- S100a10: (TS21, RNA in situ) PMID:41155247; (TS17, RNA in situ) PMID:15979417
- Rfx2: (TS15, RT-PCR) PMID:26248850
- Tctn2: (TS15, RT-PCR) PMID:20178780; (TS15, RT-PCR) PMID:21565611; 1 more
- Slc5a6: (TS23, RNA in situ) PMID:21267068
- Nphp3: (TS20, western) PMID:18371931; (TS15, RT-PCR) PMID:27340223
- Cep250: (TS23, RT-PCR)
- Pts: (TS13, RNA in situ) PMID:18973680; (TS11, RNA in situ) PMID:18973680
- Uba3 (ubiquitin-like modifier activating enzyme 3): (TS08, immunohistochemistry) PMID:11696557
